Organism: Homo sapiens
Source: Harmonizome dataset COSMIC Cell Line Gene Mutation Profiles (part 2 of 2)
Set type: cell line
Association: gene-cell line associations by mutation of gene in cell line
Measurement: gene mutation by data aggregation

Genes, continued:
TNFSF15, PDILT, ANKRD40, SPEF2, FAM168B, COX6B1, PRKCQ, SLC26A9, LDLRAD3, MMRN2, BPTF, COL6A5, BCCIP, SPOCK2, LILRA6, SQOR, TRAPPC3L, OR6C74, INTU, MPPED1, ATXN7L3, NPEPL1, SYT7, IGSF21, CNOT7,
GOLGA6A, SACS, CCDC110, PPIL2, CD248, SLIT3, TMEM117, MYBPC3, RPRD2, TYK2, SLC39A7, PCDHGB7, PNMA8A, KCNQ2, OR4D6, IRX3, TMC2, SULT1C3, KLB, NECTIN1, NANOS3, KRTAP24-1, CLEC11A, EFR3A, CDK5RAP3,
LAMC3, DNAH6, UGT2A3, RRP7A, KNTC1, GABRE, KCNJ3, KDM4E, PIK3C3, ANKLE2, LYST, SULT1A1, INO80D, POTED, UTP14C, EWSR1, ARR3, KMT2A, CSMD2, OR6X1, ABHD17A, MSLNL, STOX2, OR52I2, KRT76,
DOCK1, SLITRK6, SLC20A2, ZAP70, DOP1A, MAGEE2, SUCNR1, ANKEF1, SULF2, NXPE1, RYR2, JAKMIP3, PRAMEF1, KCNJ6, APBB1IP, SGO2, PTPRJ, OR14A2, TM9SF3, OR52E8, YIPF3, SLC17A7, MUTYH, CA10, ARID1A,
DCP1A, GNE, TECRL, PAM, EFHD1, KRT83, CACNG6, NCOR1, ZNF132, CEP128, PROCR, RNF8, RBP3, LCN2, KIF16B, SYNGR3, TCP11L2, KLF7, ZNF638, LNPEP, LMOD2, ZNF667, PDYN, ADAMTS17, ATG12,
MED1, PCDHB2, OR52E6, HLA-E, ADAM32, KIF9, GRM5, EPS15L1, ZNF285, APBA2, LARGE2, ITLN1, SVIL, SECISBP2, EPHB3, URB1, ATR, EIF2B3, OR10P1, SYNE1, CAMK2B, OCLN, QARS, PTPRT, TCAF1,
TENT5D, MTMR3, HDHD5, RIMS1, IZUMO2, WFDC1, MAGEC3, OR5D13, INTS14, DNAH17, MTUS1, MMS22L, RANBP1, KIR2DL1, EHD2, NDUFB7, SBNO1, FREM1, KCND2, DCT, POTEA, ZNF208, CD300LG, OR10R2, IFIT1B,
MAPRE2, STARD13, PTPRB, MAGI1, NPY5R, RNF185, OR2T33, TRPM3, GUK1, CENPI, AMBRA1, OR13C9, TRIM40, PTCHD3, LAMA1, ZNF385D, ATRIP, TNS3, RASAL2, VEGFA, NRP2, FAM135B, DNAJB12, EME1, FLNA,
AGRP, OSGIN1, FGFR2, CLCN1, FOLR1, CPEB2, SYNPO, MYO5C, ZNF99, CD163L1, PKD1L3, MARF1, PITPNA, ELOVL2, VN1R2, PIBF1, OR52N5, KRT7, TRIM68, IL1B, SCNN1B, ENGASE, CRB1, CAMK4, SYNJ1,
OR5M3, COL23A1, KRT10, HSD3B1, ABTB3, DNAH8, TPK1, LMBRD1, KIF26B, LALBA, RPS6KA4, ARHGAP30, EPPK1, MYH7B, CGRRF1, CSK, SPATA21, UMODL1, ZMYND12, STXBP5L, MGAM, LILRA2, FNDC8, SLAMF7, KCTD1,
RNFT2, IGSF1, ERF, EFCAB5, SNTB2, ZSCAN5B, YTHDF1, PUF60, GBGT1, EDC3, OR13G1, PARD3B, ARSG, FAM219A, ABCA13, PCDHGA12, TAS2R40, ASXL3, UNC5C, CEP192, GPR85, NBEAL2, COLGALT2, EXOC6, PROZ,
ADAMTS5, CHP2, ATP11B, SDK2, IGLL1, IPO8, CHRM2, ZNF737, OR2W1, TMEM176B, MIR7-3HG, CACNA2D3, IL7R, CPSF7, ZNF143, HELZ2, DUSP10, ASTL, ZP1, RNF182, OR56A3, NXF1, STAC2, CDK14, FRY,
KRABD5, INSYN2B, MC5R, CYP3A5, MAP3K9, HNRNPK, SOX9, DSG2, MYO6, ACTL9, SGCE, PODN, ZWINT, ADCY7, PRKD1, NCR1, MAGEB5, SART3, KRTAP1-1, MSR1, SYCP2, ADAMTS12, ANAPC4, SCG3, BTNL8,
SCN4A, CAMSAP2, LRRC42, PCDHGA5, XPO4, PADI2, OVOL1, CDAN1, WNT5A, NR1I3, CAPN12, SH3BP2, SH3RF2, CYP1A2, ZNF573, PFAS, PARN, CSF2, ZNF266, ANP32CP, PIGN, OR51I1, HBD, FBXO15, TCEAL5,
TSHZ2, ROR2, WDR49, SLC67A2, LONRF2, SMG8, USP33, ARMC9, A2M, MZF1, PCDHA2, SYT17, PPAN-P2RY11, KIR3DL1, SLC16A1, SELPLG, ADCY10, ADCY4, ASIC1, VAT1L, FCRL6, PCDHAC2, RPRD1A, UNC13C, SRC,
ADGRB1, ZNF628, TESPA1, LGI1, ORC2, OR4K14, TPD52, ANKRD13C, BTBD8, ERC2, PTGES2, UBFD1, KRT79, SCRN2, GABRA1, SMURF2, ACSM5, NCF2, ZSCAN5A, OR2AE1, IL9, TAC1, ENAH, ABCC6, IL1RAPL1,
CAMTA1, CMIP, RNF26, CREG2, FAM169A, CYP4F22, XDH, KNDC1, CNGA2, CHD2, TMEM71, KRT12, BSG, RFX6, GJA8, ARID2, PRKCA, IFT88, CLIP2, ING1, ALG10, ZFAT, CALCB, ULK1, PPP2R2B,
RFX2, FLNC, CDC42EP1, TBX21, SEC14L6, IZUMO1, CACNA1H, SPATA13, USP7, CRTAC1, SCAMP2, EIF4G2, KIR2DL3, VEZF1, NUFIP1, TMEM132B, MUSK, PRRT2, IFNLR1, SNRNP35, GABRR1, FGGY, PCDHA8, CILP, OR5K1,
PPP4R4, CASK, PCDH11X, CCDC116, DGKB, POLR2A, PPFIA3, KIAA1328, TMEM102, MEGF8, CMYA5, PRB3, WIPI1, IL16, DPYD, SLC2A2, TNXB, DCDC1, SAMD1, REG1A, ITGA2B, GABRA3, RNF114, PIK3C2G, DDX41,
DOP1B, ACACB, STOX1, RYR3, RBM10, CNGA4, DEPDC7, PCDHA11, ADCK1, IDI2, TGM1, NACA, CATSPERG, DLX5, E2F7, URB2, LGI2, CDH6, SLC17A3, FAM13A, DLG2, FOXO3, DAGLA, HCAR3, CABP7,
DCHS1, SIGLEC8, LRIT3, DCAF12L2, MAN2B1, PGM2, OR14I1, GOLM2, CDK15, SAG, SLC44A3, EML6, NBPF4, NLGN4Y, TYROBP, ELOA3P, RBM23, ASH1L, BRD10, APPL1, CEBPZ, CDH15, KDELR3, CROCC, RAB5B,
GPR31, PNPLA8, LRRC75A, H2BW1, ENPP1, ZNF233, AP3D1, SNAP91, IGSF9B, OCEL1, LHCGR, LAMA5, NUTM2D, IL36R, MAP3K15, LILRB3, GALNT6, PPP6R3, DSC1, SRRD, NUP133, ZMIZ1, SFXN4, RAB15, NEO1,
ZDHHC3, PRAME, ELP1, CD1A, STK38, TRAPPC9, PCDHA5, INSR, IGSF10, TRMT11, PCDHB11, CRNKL1, C2, SH2D3C, ARHGEF12, RP1L1, VCAN, MAP3K5, CARMIL1, PRKACG, CNN2, COPZ1, COL6A6, ZNF585A, ALDH3B2,
TMPRSS11E, CELF5, GPX5, NOL11, CORO1C, SMO, CSMD1, DMBT1, DSG3, GEMIN4, KCTD8, NLRP12, USP24, SPATA9, NBR1, SLC5A6, QDPR, LRP2, GRID1, SLC6A9, DAB2IP, LRRTM3, OR2F2, ALDH4A1, PDE4DIP,
RBKS, AR, SKP2, NUP62, CAPZB, MGAT5B, CD93, ACOXL, ABCD1, INSYN2A, NPTN, WRAP53, RABGAP1L, RPS6KB1, SPHKAP, BMAL1, UROC1, COL22A1, IL17C, HOXB8, KLC4, CYB5R2, HCRTR2, ZNF384, OR10J3,
SACM1L, P4HA3, FBXW12, MLH3, ZNF304, MRGPRD, ODF2, PI4K2A, GIMAP6, TSSK1B, TBC1D25, GUCA1C, ENPP5, PTPRZ1, CNKSR2, ITGAL, CLIP1, ZNF677, CCDC78, CNOT3, HS1BP3, OR1J2, LRP4, PLXNB2, NFE2,
COPA, SEMA3D, CAMK1G, DYSF, ARHGEF4, NCR2, SCUBE1, TTLL8, ZP4, CRAMP1, CMKLR2, KCTD3, AHSA1, KIF19, DARS2, SPO11, MAS1L, CFAP44, FUT8, PCDH12, SLC38A12, ADAMTS20, KLF8, BHMT, TIGD4,
LIG3, SLC27A4, ALOXE3, OR2G2, GAS2, NPY4R, SYTL5, ACSS3, TJP2, GOLGA6B, RPH3AL, SLFN12L, LDLR, PJA2, TCEA2, ABCC4, CSNK1G1, TGM6, AP5Z1, PRSS22, TRIM49C, DPYSL5, FCSK, NCAM1, SMPDL3B,
CCDC175, BLTP3B, ZCCHC12, AOAH, CORO1A, ANKRD18B, SYNCRIP, TDRD9, ARRB1, FOXD4L1, LRIG3, RPAP2, MYH11, PPFIA4, OR5F1, CAMK2G, SNX29P2, MARCHF4, C1QTNF6, ZNF609, PHLPP1, BRINP3, CCL11, ZSCAN31, PRX,
LRGUK, ARAP1, CDK2, SLC7A10, NF1, PCDHGA10, KCNH6, OSBPL9, GALNT3, FMOD, PEAR1, CLIC5, STAB1, LGALS3BP, CWH43, ZNF646, CPS1, RGL4, SCN3A, HRH3, CEP112, PNPLA7, SLC22A14, KCTD18, TNFRSF8,
SNTG2, ESRRB, CTTN, SEC23B, UCP3, CEP43, DNAL1, PRDM2, RELN, EPB41L2, COLQ, CCN1, SLC9A6, KIF4B, GAD1, ACSM2B, RBL2, COL4A5, RSPO2, PRR14L, DCC, NUP210, CC2D1B, GPD1, MYL4,
NOX3, SYNE3, FRG2C, DUSP13B, CCT8, TMEFF2, MAP7, ADRA1A, TIFAB, ENAM, TAS2R60, NUMA1, ACSL5, DGKD, OR4C3, TTC24, CCM2, CR1, ADIPOR1, PTPRN2, PPFIA2, DGKI, SI, ZFPM2, CASR,
TICAM2, NLRP8, MAP2, FSCB, CES3, SPEG, NHSL3, IQCB1, PDPR, MYO9A, RBPJL, EFCAB7, PCDH9, IRAK4, TRIB3, MARK3, UNK, OR1A2, MAN2B2, OR7G1, PIEZO2, ALDH1L2, ACVR1C, DDB2, EDNRA,
HDAC9, MANBAL, JPH1, NHERF4, ITGAM, CFAP91, KRTAP5-2, PRUNE2, SLC4A1, COQ9, COL7A1, ALPK3, ANKRD18A, RGS9, NSD1, MSN, PGM5, ASTN1, PEG3, CD52, SYT15, PYCR1, FRMD7, OR5C1, CASP9,
BMP2, PLCH2, ADGRF5, WDR87, GOT1L1, TMEM184B, MED8, TMCC1, TREML1, FLT4, VPS28, ATG2A, IFI30, NKX2-3, SEZ6, REG3G, BMP7, IL17A, FOXB2, SLX4, EFR3B, TBX3, UGT1A1, CCDC28B, MUC3A,
RETSAT, PTH2R, PRSS12, HOXA6, PRSS35, OR4B1, SIRPB2, MGAT4A, FCGR2B, NRIP1, MAP3K21, DPEP1, LGALS4, PCDHB13, VGLL3, MARCO, ZDHHC5, ZSCAN4, GCN1, POMT1, GZMA, SP140, STARD4, CD68, ADH1B,
SALL3, CAPN13, WSCD1, TRPC3, BMP5, TBX20, ATP10A, ALPI, COL4A6, WNT7B, PIAS2, ST6GAL2, NGLY1, OR5D18, LHX4, PIK3CD, GOLGA4, MCC, TRIM66, LIN7A, FMR1NB, GJA1, DNAH10, CERS4, CIB3,
TTC39C, SND1, NAPSA, ACTN2, ANKRD36C, RHO, GSE1, ACSM2A, ZC3H18, TBC1D2, SYCP2L, TLR9, MTG2, TRIM38, SLC12A1, OR4C6, PTCRA, OR51Q1, CC2D2A, AKAP4, SPRED3, DAGLB, UBTF, DSCR4, MEFV,
PLEKHD1, FBXL20, CLUH, TEN1, KIF21B, CENPB, NEK7, OR4A13P, APLN, SERPINB9, DDX17, PSG11, SMAD5, OR1S2, SFSWAP, KBTBD8, PCDHA10, ELMO3, EPHX2, CREB3L3, PPP2R2D, NLRP1, CHRNA10, RHOBTB3, PLK4,
ZNF460, ZNF606, PPEF2, TAF1L, ZNF442, OR8H1, MROH7, RSPH3, PXDNL, SYNE2, NEXMIF, NPPB, GTPBP4, LCT, PDP1, CPXM2, GON4L, MYH7, MRO, TAS2R38, CLCA4, SVOPL, CNGA1, TG, UGT2B7,
EEF1A1, MPP2, AGXT2, SLITRK3, LMX1A, LRBA, KIAA0319, LRIF1, KCNJ12, KCTD16, ZNF33A, HEATR5A, MYH8, RPS14, KRTAP4-6, SIK1, KRT24, FBXL12, OR4X1, CECR2, REPIN1, CLEC9A, PAPPA2, TRPV6, NPR1,
GRM2, ZCCHC14, FOXP4, GRAMD1A, OR8B4, RBFOX1, NCK2, KRT38, SP100, CIDEC, CPD, ATG10, CLEC6A, FAH, CWC27, DAPP1, SLA2, MATK, ACO2, UGT2B10, PCSK5, CHD5, RLBP1, ADGRF4, KRT36,
DDI1, OR2L2, KANSL3, ITGAE, MIEF2, SORD, ZNF534, ACD, MYOCD, OR4S1, MARCHF3, HEATR1, TXNIP, PIDD1, APOBEC3H, MEGF11, LPA, DENND1B, PDE2A, RNF7, RBM26, ZNF100, FTCD, GCNT2P1, IL31RA,
RECQL5, OR2T12, HLA-DRB1, LIX1, TAFA1, RAD18, RPS2, ZFYVE26, CYP46A1, VN2R1P, KDM2B, ITGA4, OR10G8, FLII, CLEC18A, TMEM132C, TASP1, SLC6A16, RELA, TRIP11, TEX14, ZNF133, RSF1, USP29, PELI1,
LCTL, VWF, NES, DTX4, AHNAK, INTS1, GSTP1, PER1, TLE4, SERPINB11, HAUS7, TPTE, NDST4, HRC, PPP6R1, TRAM1, LRRTM4, ENPP4, MAGEC1, SETDB2, CPNE4, CYP4F2, FGD6, NCAM2, SLC22A7,
HAT1, OR51I2, CLIP4, POTEC, KIF13B, TBC1D9, ZNF699, TXN2, GYPB, EPYC, PADI4, ITSN1, AURKC, MTHFD1, ACOT7, ATP6V0C, FLRT2, SCN1A, ADA2, SETBP1, TAF7L, HSPA2, NEBL, MYO7A, WDFY3,
AMACR, NOL10, OR1Q1, LPAR3, MSLN, NLRC3, PRAM1, PPIP5K2, TRIM16, TRARG1, MAST2, PILRB, ZBP1, ZNF474, ARHGAP15, TGM4, CMA1, KCNK5, ZNF512, GRHL2, ABCA5, ITGA6, FRG1, FAM117A, RALGAPB,
SLC18A2, LAYN, PLCL2, PHACTR4, IVL, TPP1, KCNN3, PIP5K1A, SMAD9, TOP3A, ANXA3, DMTF1, GPR139, CIBAR1, LRRN3, PGD, AKAP9, FLOT2, DNAH11, KCNH4, SLCO1C1, HLA-DOA, PLEKHA5, HPGDS, KIAA1217,
RORC, PCED1B, ANKRD16, RBM12, CYP3A4, PHACTR1, FERD3L, OR4K17, PDZD2, SACK1B, IFT70A, MAST1, THSD7B, DIRAS1, FZR1, USP54, TRRAP, KDM7A, PCNX1, MIA3, SGIP1, HDX, ARHGEF18, COL25A1, CNOT9,
TRAF7, MRRFP1, TRPA1, PTGIS, PRRC2A, PCDHG@, DOCK5, VPS53, EBF1, PPP2R5E, GRM1, PALS2, CTTNBP2, SERPINI1, FCRL1, ALPK1, CCDC158, EBI3, PSD, TLR4, BRAF, CLIP3, THAP12, ARHGAP20, ACBD4,
CACNB4, ATF6B, CEACAM6, SENP1, FZD5, MCAM, FAM227A, UNC80, BLTP1, SPTB, RXFP2, COL10A1, CNTN6, OR2T6, CHST3, CEACAM16, MADD, NLGN1, RGR, PKHD1, ADAMTS7, ZNF529, TEK, B3GALNT2, LYSMD2,
ACTRT2, H2BC3, PDHA2, FAM178B, PIP5K1B, GP2, TERT, FHDC1, PRLR, DCAF4L2, SACK1C, CNOT1, CABS1, ITGB7, ARSJ, PLAGL1, F13B, RABGGTB, UBXN11, CALCOCO1, TBXT, SLC29A1, NIBAN3, GLIS1, RCBTB2,
MACF1, NEK5, TDRD5, MTG1, NELL2, SIGLEC12, PCDH1, ZBTB25, WDR36, NEB, TRAPPC6B, NPFFR2, NAV3, PLEKHG3, OR2L3, MLH1, CSRNP3, WDR17, TBC1D16, RNF139, BIN2, DLGAP5, MUC4, YAF2, RIOK1,
SMG7, SALL2, CDH8, DSC3, SLC6A19, FMN1, KCNV1, SPTBN1, PRPF40A, OR2M2, XPNPEP3, KRT33B, HYAL2, KLK11, ARHGAP21, CIB4, SLC45A2, NCKAP5L, GGT7, PRDM5, ADAMTS16, ELOVL3, GC, GREB1L, ANG,
DNAH2, PDE4A, CNTNAP2, RASEF, OR4N2, DAP, PTPRO, ODAD1, SLC7A8, SLC17A8, GLRA1, GLRA2, OR1G1, KIAA1671, ANKRD17, SENP7, FRMPD4, CIMIP4, ACSM4, WDR72, OR4K1, CDC73, FOXP2, SLC9A2, GOLGA6L2,
PCDHB4, PRIM2, ABCC12, NUBP1, FRMPD1, HPS5, SLC40A1, DHRS9, PAEP, VSIG1, DNM1, TEX9, PHIP, HAPLN3, SCN8A, EPHA10, SIGLEC11, TMEM89, SGCD, TMEM39B, SLC19A1, SLC12A4, RPE, RBBP8, NANOS2,
TCERG1, PCDHGA3, RUBCN, TBX18, DNAH3, CNKSR1, F8, LILRB1, TTLL7, MEF2C, SLC2A10, CYB5R1, SF3A3, SLCO6A1, WRAP73, FANCM, OR4F15, INPP5D, ZNF431, NCAN, ANKRD33, ZNF416, GPR156, PLEK, RIMBP3,
HNF1A, TUBGCP6, RNPEP, UNC79, RMI1, RHCG, KCNH5, GNAL, SPIDR, FBL, DGKE, MYCBPAP, GPRASP3, MUC19, CDH23, GP6, RXFP3, DNAH14, DRC11, OSBPL2, CLCNKA, GABRQ, PTPRC, UBE4B, TET1,
XKR9, RSRC2, MIOX, KEL, LTBP4, SPACA3, OR52N4, HCK, GIGYF2, FRG1BP, PDE1B, MIP, ACAP3, ZNF831, PLA1A, KLHL25, KLHL22, TNN, COL14A1, STRN3, GPR137B, CRNN, LAMC1, CCDC8, HNMT,
UGCG, DES, UPF1, PTPRK, ASCC3, ADD2, MS4A10, DENND4B, IGHMBP2, PYGB, UMOD, ZBTB40, CDC27, SLCO1B1, SYNJ2, ABHD17C, ESPN, BMPR1B, APOL4, LAMA4, PARP4, ELP3, LRRC53, OR4C5, BOD1L1,
HELZ, DNAH1, KTN1, PCDHGA4, AKAP12, DUOX1, PGAM4, DLEC1, GIMAP8, TFF1, HJURP, CSHL1, AHNAK2, OR2D2, KCNE3, ACOX1, FSTL5, HLA-DQB2, COL4A3, LRRTM1, ARHGEF7, DAAM2, USP19, OR2A2, IL27RA,
IL5RA, CDH4, STEAP4, USP32, PYGL, PTPN12, PPP2R1A, PTPN13, MAGT1, SUN1, PLA2G4C, SCN10A, CTNNA1, EOGT, OR6M1, CP, RBM24, ITPR3, DMTN, GABRB3, GSAP, ANKHD1-EIF4EBP3, LEPR, OR4S2, GPAA1,
DLC1, ZFP90, RNF213, C5, KRT5, TMEM163, NELL1, SYT6, ITK, DNAH7, CFAP65, CARMIL2, SEC14L4, ZNF234, PREX2, PRDM9, RIGI, OTOS, DISP2, APEX2, SAMD9L, PDZD7, RNF180, GARIN1B, NCKAP1L,
SGMS1, PLEC, ITGA8, PSMC3, TRIM64C, ADRA1B, SPINT3, SPECC1L, NSUN6, PMFBP1, AARS2, NXF5, PPIL4, MSH6, ZNF365, ADAM20, ZNF732, DCAF1, ZNF585B, COL5A1, STAC3, RBM20, DCDC2, HMG20A, FAM81A,
CDK11A, GALNT13, RPL17P39, SLC2A3, PADI3, GABRA2, STAT5A, GAB3, OR5T2, ZC3H12A, KCNH3, SMG5, FBXO8, NFIX, KAT2B, MYH1, OR5D14, ZIM2, STOML1, EMILIN2, HERC3, TP63, BPIFA1, ERV3-1, VWA3A,
C1QL1, UNC5A, TSPOAP1, NLRP13, FBN2, PPM1H, NLRP14, RASSF2, KCNK10, GART, ADCY2, ECPAS, CAGE1, SIRPB1, EHBP1L1, PRKAA2, MAP3K7, PLXNC1, EIF2AK3, MOGAT2, DNAH12, CHRM1, FKBP15, ILDR2, JPH3,
ABCB1, CPNE9, SHROOM4, ZNF594, MUC2, OR5A1, GUCA1B, KHDRBS2, ZEB1, MUC13, IGFBP3, TEX15, RASA2, ATP2A3, OR5AS1, FGF7, NT5C1B, AKR1B15, ALDOB, DEFB129, MMD2, POU6F2, TIAM1, SYNDIG1L, CNDP1,
LPL, MS4A12, CYLC1, SH2D4B, SLCO1A2, DMXL1, CALN1, TSPAN12, BCL7B, ZNHIT6, OR51G2, GPR63, SASS6, NFIL3, RTL9, TTLL3, HOXD12, ABHD10, CD200R1L, CCDC88B, JAKMIP1, ZNF862, SLC22A9, OR13A1, VPS13D,
ARHGAP8, MDN1, CNST, TENM2, COG8, DCLK1, KRTAP20-2, FHIP2A, CEP250, MAP3K4, PTPRF, ARHGAP28, OR8U1, DEFB123, CEP135, SPECC1, LYZL4, ARHGAP32, PKDREJ, PRKD2, LRRIQ4, KIT, GPER1, ELF2, SELP,
COL9A2, GDF2, UTP20, SPEM1, CD163, IL6R, HOGA1, OR5H6, DISC1, CACNA1I, SLC13A1, TNFSF13B, CYP27B1, PLG, JMJD1C, WAC, ADGRE2, FBXO43, FREM2, STIM1, ZNF680, RSAD2, FLNB, VTCN1, VAV2,
UBR1, SH3RF3, CD19, OTOL1, ZSWIM5, OR1N2, DNTT, FAM120B, SLC24A5, SLC25A17, ITGAX, SPATA20, CKAP5, MS4A8, RASGEF1C, CPSF6, PF4V1, CENPE, XPOT, GRK4, ZNF254, BNC1, LILRB4, TENM4, ABI3,
ADGRB3, OR10H4, DPYS, ANO8, HBG1, AMBP, MS4A1, FCRL5, ZNF347, BCR, PRKDC, OR2T34, CLCN5, CDC42BPB, SLC27A6, KRT23, HS6ST3, KIAA0408, SNX7, PCDHGB3, DISP3, SLC38A4, ZSCAN1, PIK3C2B, INKA2,
ITSN2, PEAK1, QSOX1, MAN2A1, GNPTAB, SLC7A6, HCRTR1, BRINP2, SGSH, ANKS4B, FAM149B1, ZNF568, BTBD17, OR13C4, FBXL18, MKI67, ROS1, SORBS2, TMEM132D, CC2D1A, PLXDC2, UBE4A, OR51F2, CNTNAP5, MFAP3L,
KLF17, IQGAP2, AGT, CYTH4, RLIM, SMPD2, GPC5, DIDO1, GUSB, VAC14, MAP1A, PPP1R8, ZNF777, NIN, SLC60A1, GALNT16, TAS2R13, OR52E2, LIAS, SLC23A2, TDG, PRKD3, GRID2, ARPP21, PRRG3,
KIF5A, USP6, CFHR5, MYBBP1A, ADAM23, IKBKE, ZDHHC7, CATSPER3, CRHBP, LILRA1, CCDC169, ANKRD30B, PPP4R1, ATP7A, GTF2H4, SCARB2, KLHL14, MYT1L, ZNF329, HCFC1, ZNF786, SLC46A3, SLC12A5, PTGES3, GRIN2B,
SEC24C, ANKFN1, ATP13A5, SLC26A6, PCDHB12, KCNJ4, CFAP46, EPSTI1, TLK1, TPST1, MRGPRE, VASH2, LEF1, ANKHD1, TEKT4, CCDC30, PDZRN3, TNNC1, SIRPA, NR1H2, USH2A, CACNA1C, PXDN, FER1L5, DCLK2,
PDGFRA, HDAC5, EFCAB6, TRPC4, FAM135A, CLDN16, SERPINB10, TAOK2, ZBTB6, CACNB3, LCMT1, ARFGEF2, CAVIN2, LAD1, KLK15, MC3R, OR52K1, FRK, ALLC, DNPEP, LRRK2, PRR23C, CD101, SRCAP, ZC3H3,
HIVEP3, PAPPA, TRIM13, PON3, ZNF398, ATP6V0D2, DRC1, CASD1, SIN3A, CCR8, TP53, ZNF556, TDRD10, CATSPERT, RDH8, SNX15, HERC1, TNNT1, ZNF221, SH3YL1, CSPG5, KCNJ15, ANK2, NOTCH2NLA, PRDM7,
CACNA2D1, EIPR1, ABI2, CLEC3B, CARS2, FMO3, CADPS2, PCDHGB2, EDIL3, FUT5, DIP2C, SPNS1, PDE4C, ZNF462, TFE3, ZNF292, ESCO1, TMEM131, SUSD2, PCDHA12, NBEA, ZNF850, PEG10, ATP7B, LCOR,
LRRC43, CADM1, BAIAP2, KAT6B, ZNRF3, SPANXN3, RAB1A, FBN3, PELP1, PTPRS, ARID1B, CCNI2, SPATA31F1, MYO16, PLEKHH1, B3GALT1, GPATCH1, TRIML2, COL12A1, EVC2, OR7D2, CEACAM21, PLCXD3, CUX2, EVI5L,
RBM6, IFT54, MKX, IL1R2, MUCL3, PRKAG2, NEK11, TXLNB, ELN, NDOR1, SLC18A1, SLC6A2, BCAP29, ARHGEF15, STOML3, FGFR4, CPE, OR2B3, CAMK2A, CCDC141, ARNT2, CTCF, VEGFC, CCDC73, MTTP,
CERT1, NPNT, ZFHX4, ZNF813, GLT8D2, TCN1, ZNF496, ZNF572, OPALIN, GLB1L2, ETS2, TMEM116, OR51M1, TBX2, XRCC1, AFAP1L2, RIMBP2, HECW2, RHCE, TOX2, NIPAL4, ZNF385B, ITIH2, UTP23, APBA1,
SMYD1, COL6A3, ASB3, SIGLEC9, PIGT, AEN, MRPL44, GOLGA6L6, CYBB, NEFL, PAH, MAGEC2, ELAVL2, NEUROD6, WFDC13, PPP5C, CDH12, CNTRL, ADARB1, OR13D1, CCDC146, TNFAIP2, YTHDC2, ADGRL4, CALB2,
PARP3, MYO5B, INSRR, ATP8A1, TMC7, COL2A1, MRPL2, MPEG1, IP6K1, ILDR1, MOV10, COBL, MAP4, A1CF, FLCN, VWA5A, UFL1, KIR3DX1, ASPM, NOTCH3, ANKRD44, TRPM1, FREM3, CD180, YWHAH,
OR2T10, VIRMA, TOR1AIP2, PTCH2, SOS2, OR51A4, PCDHAC1, TRAF3IP3, GLO1, SIGLEC1, SPAG17, TAS2R41, PRR9, BCORL1, VSIG2, CLEC12B, ADCY5, DUOX2, GAB4, GSTA1, KDM4B, SLC11A1, ZCCHC8, OR2T5, ESF1,
ELAVL3, RHBDF2, PCDHB10, ITFG1, CRIPTO, ANO1, WDFY4, SNRNP200, CPNE6, SIK3, MCTP2, ARMC3, TMPRSS11D, FEZF1, ERBIN, MRPS18A, FCN2, NLRP4, KIAA0586, PRF1, PCDHB15, IFRD2, LTBP1, FBXO4, MTNR1A,
CPT1C, ITGB3, ALS2CL, SFTPD, ABCC9, PLEK2, LIN9, MEOX1, FBXO10, ERCC5, P4HTM, SLITRK4, NTSR1, TNRC6C, OR1A1, KNL1, VIPAS39, PIEZO1, NID2, NKX6-1, RPL10A, ORMDL3, NCR3LG1, TMEM130, TUBB,
CHAF1A, OTOP3, SPRY4, PCDHA13, CARD9, EIF4ENIF1, CCDC159, TNFRSF1B, OR1L4, CAT, OR52J3, LONRF3, RGMB, WDR35, GRK3, LOXL4, LGR4, KCNMA1, KYAT1, SPG11, ECSIT, WFS1, RFX8, PLEKHN1, DDX60L,
SEMA3C, ACP3, OR10T2, ACSM1, AMER2, NCOA1, NKAIN1, TMPRSS6, CHRNE, CYP11B1, SERPINB6, SLC28A3, SCN11A, SERPINA2, COL4A1, KCNC1, C3, PTPRH, TBXAS1, DPP10, ZNF443, SOBP, ZPBP, IRX6, IL33R,
PTGER3, WNT11, ADAM18, CACNA2D2, BIRC3, ASCC2, BPIFB2, CLUL1, STARD10, GUCY1A1, IL36B, MYH13, NRG1, ATP8B1, SMTNL2, MMP26, LPIN2, ZDHHC20, KHDRBS3, OR2M4, TSNARE1, LIPI, CAPN8, ASB4, TMEM67,
LARP1B, TFAM, OR7E5P, ARAP2, EPS8L2, GRM8, CIAO3, TTC6, TTLL5, AMPH, G3BP2, RSPH9, ZNF112, PHTF2, BCL11A, PRR13, HSD17B13, ODF4, ADORA2A, ADA, PNMT, ADAM15, GJA10, ATP10D, PPP1R9A,
HMCN1, ADGRL3, ARHGAP33, OR10K1, MRPL45, ZNF879, WDR70, BRD3, CHRNB2, NUMBL, TTLL9, NEUROD4, SLC9C2, PDGFA, DENND1A, AGTPBP1, MAP1S, IGDCC4, RDH16, CEP162, TTLL13, CEACAM18, DAXX, FLG, POLR1F,
TMEM40, CFTR, PROX1, BICDL1, MRPS5, NWD2, PNPLA3, HAUS3, BSN, FUT7, TYR, SLC26A7, CYP24A1, SLC13A2, F13A1, NDN, PRPF8, FADS2, TMEM45B, TMEM229B, JAML, DMD, OCRL, DCHS2, RERE,
MAML3, DAZL, CEP152, CSGALNACT1, LHFPL7, EXOC5, PEBP4, MEA1, MICU3, OR52R1, TRIM67, SLC49A4, SLC5A8, SCN9A, ADAMDEC1, GFPT1, PAK3, ERAP1, REG4, SYNPO2L, LRIT2, VPS35, PDK4, MUC7, SIPA1L3,
RTL1, GPRASP2, ZNF519, NSUN4, KLHL40, BEST2, OR11G2, GGT5, COMMD4, RACGAP1, PSG6, RASGRP1, SRRM2, ADAM9, SMCR8, OR13C5, EHMT1, ALAS2, DMBX1, LUZP4, OR8K3, DHRS12, IL23R, SPAG1, ACADSB,
CD84, AMIGO2, PSKH1, NLRP5, HTR4, MAP2K3, ALMS1, BDP1, RHAG, MARCHF1, ARHGEF19, OR4E2, SPAG11A, DDC, EEF2, OR11H6, STS, ABCA1, ATRNL1, FBP2, CSPG4, PRKCD, MFNG, SULT1C2, EPHA4,
AMPD1, KBTBD12, CYP1A1, TBX4, VPS26C, PCDH20, TPPP2, NEK10, NAALADL2, GADL1, ARHGEF6, DNAH5, OR9A2, BIRC6, SLC4A11, CACNA1B, TMEM59, AIF1L, KRT10-AS1, DENND1C, MAP3K10, MMP27, UACA, TAB3, EN2,
MUC6, RBM11, SETD2, ZHX2, COL11A2, SELL, VWC2, PPFIA1, ZNF436, TAF2, OR6B3, FLT1, STK33, POLD1, ANO5, ALDH1A2, OR2W3, SIDT1, GRIP1, ELAVL4, RRP9, ZNF630, ING3, OR2AG1, SLC35G2,
LEO1, OR2AT4, PCDHA9

Gene list: MEWO
Human skin malignant melanoma cell line. (BRENDA Tissue and Enzyme Source Ontology, BTO_0003301)
